FOXD4L6 (forkhead box D4 like 6)
Homo sapiens, ChEA3, Enrichr query co-occurrence library

Content: the 300 genes that most often appear with the factor in gene lists submitted for enrichment analysis

Co-occurring genes (294):
FOXD4L3, FOXD4, FOXD4L4, FOXD4L1, FOXD4L5, ANKRD20A4P, NBPF15, ZNG1F, LHFPL3, PTP4A3, FOXE1, FOXD3, SULF2, PRDM16, NR2F2, BCL11A, NR5A1, PDE4DIP, TBC1D3B, ANKRD20A1, NTRK2, MSX2, SIM2, PTPRN2, EVX1,
LHX1, MYC, RBFOX1, POU4F1, EVX2, AURKB, SOX11, TFAP2A, POTEM, EN2, CREB5, TBX15, PAX9, LHX2, PITX2, LPAR1, UNCX, EBF3, TCF21, ZIC5, H2BC18, EFNA2, GATA3, NRARP, CDH18,
FOXF1, PPIAL4G, DHX15, NCOA3, GAD2, MAFB, POU3F2, CXCL10, FOXA1, GATA6, CCDC140, CACNA1A, ZFHX3, ZIC3, PDE4D, SGCG, GFI1, PAX8, PCDH7, SOX5, BHLHE40, DLEC1, NFIL3, IRX1, HOXD9,
ZIC1, GRIK5, EDIL3, OTP, FBN2, PCDH10, MOCOS, RGMA, CDH11, POU4F2, SREBF1, POU4F3, LRIG1, RXRA, HHIP, DMRTA2, SPON2, BEND4, NPTX2, NELL1, TLX3, RRM2, FOXG1, CARTPT, FAM135B,
FOXB2, TFAP2C, NBPF10, SLC22A23, RGS18, KIAA1217, CYP7B1, KLF4, GRM3, GSX2, MMP23A, FOXC2, TAFA2, DLX3, NEUROD2, LRATD2, ONECUT2, AGAP4, ESRRG, PAX5, ELAVL2, AJAP1, EPHA10, ATOH1, OPCML,
ESR1, HMGA2, FGF12, IZUMO2, CNTNAP3B, CACNA1B, FRG2C, SLC32A1, EDEM3, GPRIN1, SLC4A10, PTF1A, PRDM12, MRTFA, PAX7, TMEM132C, BARHL2, TBX3, PRSS3, NFIX, RHOU, TBX18, DPYSL2, MEIS1, TNFAIP2,
MEF2C, ISL1, HMGA1, LGALSL, VENTX, AGAP6, ANKRD30B, SPATA31A5, FRG2, RUMY4, LMX1A, LHX4, LHX6, SEMA6D, BHLHE23, MECOM, ZFP37, GRIN3A, HOOK1, ARAP2, ADRA2C, PDGFRA, HMGB1, NTRK3, KCNQ1,
COL12A1, OSER1, VIPR2, GATA4, EDNRB, CDH10, ERG, NRXN1, PAX2, NR5A2, ATF3, LMX1B, RALYL, LHX8, RUNX1T1, PTPRD, CDC20, TARDBP, HMX1, SLC6A2, NRG1, SOX14, BARX1, PCSK1, OTX2,
KLRG1, PRPH, OLIG2, ADAMTS5, PAEP, PGM5, XPNPEP1, TBC1D3, GOLGA6L9, PRDM14, FMN2, GBX2, WT1, HOXD13, CD82, KCNMB3, TLR4, FOXD2, DPP6, SHH, GSX1, NFE2L3, XYLT1, PCDHGA5, TPTE,
FRG1, ZFP42, EYA4, ONECUT3, E2F7, TNS3, FLRT2, SIX6, KCNMA1, CTNND2, SIX2, SALL3, ABLIM1, DMRT1, TLX1, NWD2, HSPA6, GOLGA6L6, NPY, PHACTR3, LRP1B, OLFM1, HOXD8, CREB3L1, ID1,
SHOX2, LOXL2, NEUROG2, NKAIN1, KIF2C, NLRP6, MNX1, SBDS, IQSEC3, TMTC1, FOXL1, NTM, FOXB1, ALDH1A2, FOXO3, PRDM1, IRX2, TRPS1, TUBA1B, BACE2, EFNA5, RORB, FGF8, ULBP2, BARHL1,
PRKCB, ADGRB3, GPR39, NFASC, PLXNA2, OPRK1, PFKFB3, HOXD10, NEGR1, DHRS3, FZD10, RRM1, LZTS1, SALL1, WDR72, ABR, ABCC3, IKZF3, ELMO1
